# Honeycomb lung

Organism: Homo sapiens
Source: Human Phenotype Ontology gene annotations

Honeycombing represents destroyed and fibrotic lung tissue containing numerous cystic airspaces with thick fibrous walls, representing the late stage of various lung diseases, with complete loss of acinar architecture. The cysts range in size from a few millimeters to several centimeters in diameter, have variable wall thickness, and are lined by metaplastic bronchiolar epithelium. On chest radiographs, honeycombing appears as closely approximated ring shadows, typically 3-10 mm in diameter with walls 1-3 mm in thickness, that resemble a honeycomb; the finding implies end-stage lung disease. On CT scans, the appearance is of clustered cystic air spaces, typically of comparable diameters on the order of 3-10 mm but occasionally as large as 2.5 cm. Honeycombing is usually subpleural and is characterized by well-defined walls. It is a CT feature of established pulmonary fibrosis. Because honeycombing is often considered specific for pulmonary fibrosis and is an important criterion in the diagnosis of usual interstitial pneumonia, the term should be used with care, as it may directly impact patient care.

Genes with this phenotype in their diseases (14):
- ABCA3 (ATP binding cassette subfamily A member 3): Idiopathic pulmonary fibrosis (ORPHA:2032, frequent); interstitial lung disease due to ABCA3 deficiency (OMIM:610921, 4/11)
- ATP11A (ATPase phospholipid transporting 11A): Idiopathic pulmonary fibrosis (ORPHA:2032, frequent)
- DPP9 (dipeptidyl peptidase 9): Idiopathic pulmonary fibrosis (ORPHA:2032, frequent)
- DSP (desmoplakin): Idiopathic pulmonary fibrosis (ORPHA:2032, frequent)
- FAM13A (family with sequence similarity 13 member A): Idiopathic pulmonary fibrosis (ORPHA:2032, frequent)
- MUC5B (mucin 5B, oligomeric mucus/gel-forming): Idiopathic pulmonary fibrosis (ORPHA:2032, frequent)
- PARN (poly(A)-specific ribonuclease): Idiopathic pulmonary fibrosis (ORPHA:2032, frequent); pulmonary fibrosis and/or bone marrow failure, Telomere-related, 4 (OMIM:616371)
- RTEL1 (regulator of telomere elongation helicase 1): Idiopathic pulmonary fibrosis (ORPHA:2032, frequent)
- SFTPA1 (surfactant protein A1): Idiopathic pulmonary fibrosis (ORPHA:2032, frequent)
- SFTPA2 (surfactant protein A2): Idiopathic pulmonary fibrosis (ORPHA:2032, frequent)
- SFTPC (surfactant protein C): Idiopathic pulmonary fibrosis (ORPHA:2032, frequent)
- STN1 (STN1 subunit of CST complex): Idiopathic pulmonary fibrosis (ORPHA:2032, frequent)
- TERC (telomerase RNA component): Idiopathic pulmonary fibrosis (ORPHA:2032, frequent)
- TERT (telomerase reverse transcriptase): Idiopathic pulmonary fibrosis (ORPHA:2032, frequent)

Identifier: HP:0025175
Synonyms: Honeycomb cysts; Honeycombing
Parent terms: is a Multiple pulmonary cysts; is a Abnormal pulmonary interstitial morphology
